Organism: Homo sapiens
Source: DSigDB
Evidence: ChEMBL activity

Targets (2):
- EHMT2 (euchromatic histone lysine methyltransferase 2): Potency 12589.3 nM; Potency 7079.5 nM
- MMP12 (matrix metallopeptidase 12)

Compound: captopril
